Organism: Homo sapiens
Source: GeneSigDB
Tissue: Lung
Study organism: Human
Platform: affy_U133A
Source paper: PMID 15026349, Table3b1

Genes (21):
APAF1 ATF3 BAX BBC3 BTG2 CDKN1A DKK1 ENC1 GADD45A GADD45B GAMT IGFBP3 LGALS7 MDM2 PCNA PIDD1 PMAIP1 PRODH PTEN PTGES TNFRSF10B

Signature: Lung_Carson04_31genes
Table 3a. Response of p53-responsive genes to camptothecin
